# protein deglutamylation

Organism: Homo sapiens
Source: Harmonizome dataset GO Biological Process Annotations 2025
Set type: biological process
Association: gene-biological process associations from curated gene annotations
Measurement: association by literature curation

The removal of a glutamate residue from a protein. Glutamate residues in proteins can be gene-encoded, or added as side chains during the protein modification process of polyglutamylation. (Gene Ontology, GO_0035608)

Genes (7):
- AGBL1 (AGBL carboxypeptidase 1)
- AGBL2 (AGBL carboxypeptidase 2)
- AGBL3 (AGBL carboxypeptidase 3)
- AGBL4 (AGBL carboxypeptidase 4)
- AGBL5 (AGBL carboxypeptidase 5)
- AGTPBP1 (ATP/GTP binding carboxypeptidase 1)
- FOLH1 (folate hydrolase 1)

Link: http://amigo.geneontology.org/amigo/term/GO:0035608
